Organism: Rattus norvegicus
Source: miEAA, TransmiR Transcription factors precursor

microRNAs (4):
- rno-mir-9b-2
- rno-mir-330
- rno-mir-346
- rno-mir-582

microRNA set: Olig2
